Organism: Gallus gallus
Source: Gene Ontology annotations
Aspect: cellular component
Further genes annotated only to more specific terms: 3821
Evidence codes: IBA biological aspect of ancestor; IDA direct assay; IEA electronic annotation; IMP mutant phenotype; IPI physical interaction; ISA sequence alignment; ISS sequence or structural similarity; TAS traceable author statement

Genes annotated directly (17):
- BCL10 (BCL10 immune signaling adaptor): part of, IDA PMID:18086859; IEA
- TTR (transthyretin): part of, IPI with RBP4 PMID:18243807; IDA PMID:805200; ISA PMID:1833190
- KRT14 (keratin 14): part of, ISS
- SORD (sorbitol dehydrogenase): part of, TAS PMID:15649778
- CALM2 (calmodulin 2): part of, IDA PMID:19106096
- PPIB (peptidylprolyl isomerase B (cyclophilin B)): part of, IDA PMID:19419969
- P3H1 (prolyl 3-hydroxylase 1): part of, IDA PMID:19419969
- SRC (SRC proto-oncogene, non-receptor tyrosine kinase): part of, IMP PMID:15492000
- ANP32B (acidic (leucine-rich) nuclear phosphoprotein 32 family, member B): part of, IDA PMID:9215533
- ANXA2 (annexin A2): part of, TAS PMID:10956650; IDA PMID:2973411
- LDB1 (LIM domain binding 1): part of, ISS
- INCENP (inner centromere protein): part of, ISS
- MYH9 (myosin, heavy chain 9, non-muscle): part of, IEA; ISS PMID:1912569
- NKX2-5 (NK2 homeobox 5): part of, ISS; IEA
- CRTAP (cartilage associated protein): part of, IDA PMID:19419969
- SPINK5 (serine peptidase inhibitor, Kazal type 5): part of, IDA PMID:6904299; IEA
- SPINK7 (serine peptidase inhibitor, Kazal type 7 (putative)): part of, IDA PMID:13944692; IEA

Genes annotated directly: part of, IEA (387):
A0A8V0X4X8, A0A8V0Y7C6, A0A8V0YNK0, A0A8V0YYD2, A0A8V0ZGA5, A0A8V1AFM6, ABCC8, ABCC9, ABL1, ACTA2, ACTN4, ADSL, AHR1A, AICDA, AKAP10, AKAP6, AKAP7, ALK, ALS2, AMFR, ANKRD1, APAF1, APC, APC2, AR,
ARF1, ARHGAP29, ARHGEF2, ATF4, ATP1A1, ATXN1, AXIN1, B4GALT1, BCKDHB, BCL2, BCR, BECN1, BLM, BMP2, BMP6, BRCA1, BRCA2, BSND, BTBD1, C12orf4, C16orf62, C1QL2, C1QTNF2, C1QTNF3, C1QTNF5,
C1QTNF6, CALM1, CAMKMT, CARD9, CASP18, CASP8, CAT, CAV1, CAV2, CBX5, CCDC93, CCM2, CCP110, CD44, CD74, CD9, CDC42, CDK5RAP3, CDK8, CDX2, CEP250, CEP290, CEP76, CEP97, CFAP263,
CFTR, CGNL1, CHAF1A, CHAF1B, CHD4, CHRNA3, CHRNA6, CIR1, CLNK, CLTC, CLU, CNNM4, CNOT9, CNTF, CNTFR, COL6A1, COL6A6, COMMD1, COMMD10, COMMD7, COMMD8, COQ4, COQ5, COX11, CRK,
CRYAB, CRYBG3, CTDP1, CTNNB1, CTU2, CUL4B, CXCR4, DCAF7, DDB1, DDX20, DFFA, DFFB, DGKI, DMD, DNM1L, DOT1L, DPH1, DSCR3, DTNA, DTX3L, DUSP29, DYRK2, E2F1, EGFR, EMC1,
EP300, EPB41, EPS8L2, ERLIN1, ERLIN2, ERN1, ERN2, ESR1, EXOG, EZR, F2RL2, FBXO7, FEN1, FIS1, FKBP8, FRMPD1, FYB1, GCH1, GDF11, GGA1, GGA3, GIGYF2, GNAT3, GOPC, GPX4,
GRB10, HAND2, HDAC1, HDAC2, HES1, HIF1A, HIGD1C, HIRA, HMGB2, HNRNPAB, HNRNPU, HOXA11, HSF1, HSP90B1, HSPA5, HSPD1, HSPH1, HTT, HYPK, ID2, IKZF1, IKZF4, IKZF5, ILDR1, INSC,
ITCH, ITGB3, ITPR1, KAT2B, KCNJ11, KCNJ8, KDM1A, KHDRBS1, KIF11, KIF24, KIN, KMT2E, KRIT1, KRT18, LAPTM5, LOC107049500, LOC107050879, LOC421965, LOC426615, LOC769000, LSM4, LTBP1, MAP3K5, MAPK4, MAPKAPK5,
MBD3, MBP, MDM2, MEF2C, METTL18, METTL21C, METTL22, METTL23, MGA, MIER1, MIER2, MIER3, MITF, MLLT10, MPP4, MPP5, MREG, MYC, MYSM1, N6AMT1, NASP, NAT9, NCLN, NCOA2, NCOA3,
NCOR2, NCSTN, NEDD4, NEK2, NEK6, NPHS2, NPPC, NPR3, NR3C1, NUFIP1, NUMA1, OGG1, OGT, OLFM4, OTX2, P4HB, PAK1, PALB2, PARD3B, PARK2, PARP1, PARP9, PCASP1, PCM1, PDHA2,
PECAM1, PEX11A, PEX11B, PEX14, PHB2, PKN3, PLCB1, PLEKHA2, POLB, POLG, POLRMT, PPIE, PPM1E, PPM1F, PPP1CC, PRDX3, PRELID1, PRKAR1A, PRKAR2A, PRKDC, PSEN1, PSEN2, PTGES3, PTPN1, PTPN6,
PTRF, PXK, QARS, QTRT2, RAB11A, RAB3GAP2, RAB7A, RABEP1, RAD23A, RAD51, RAD51AP1, RAD52, RAD54L, RADIL, RAN, RARA, RASSF2, RBBP4, RBBP6, RBM17, RBM23, RCC1, RFC3, RFTN1, RIC1,
RILP, RNF165, RNF168, RPL23, RPL3, RPL5, RPS7, RYR2, SASH1, SCP2, SDF2, SDF2L1, SIGLEC15, SIN3A, SIRT1, SIRT3, SKIL, SLC12A7, SLC41A1, SLC51A, SLC7A1, SMAD2, SMAD5, SMAD6, SNTA1,
SNTB2, SNX1, SNX17, SNX4, SOX9, SPTB, SSX2IP, STAP1, STAT1, STAU1, STIP1, STK4, STRA6, STRN, STT3B, TAF4, TANK, TARBP2, TBP, TES, TF, TFCP2, TGM3, TOLLIP, TRA2B,
TRAF6, TRIAP1, TRIM28, TRIP4, TRPC4, TSTD1, UBQLN1, UBQLN4, UBR5, UBXN6, UFL1, UGGT1, UGGT2, UPF3A, UQCRC1, UTRN, UVRAG, VCL, VPS11, VPS29, VPS72, VRK2, WARS, WASF2, XPO1,
XPO6, XRCC5, YWHAQ, ZBTB17, ZBTB32, ZC3H12A, ZC3H18, ZC4H2, ZFYVE9, ZMPSTE24, ZNF703, ZNRF2

Genes annotated directly: part of, IEA; ISS (5):
TBX5, CAPN3, HNF1A, LHX1, ALB

Genes annotated directly: part of, IBA (5):
- ATRN (attractin)
- DLL1 (delta like canonical Notch ligand 1)
- EEF2KMT (eukaryotic elongation factor 2 lysine methyltransferase)
- HSP90AA1 (heat shock protein 90 alpha family class A member 1)
- VCPKMT (valosin containing protein lysine methyltransferase)

Genes annotated directly: part of, IBA; IEA (4):
METTL21A CRB2 HSP90AB1 CRB1

GO term: protein-containing complex
A stable assembly of two or more macromolecules, i.e. proteins, nucleic acids, carbohydrates or lipids, in which at least one component is a protein and the constituent parts function together.
Identifier: GO:0032991
Synonyms: macromolecular complex; macromolecule complex; protein containing complex
Parent terms: is a cellular_component
Child terms with annotated genes: HIR complex (4); condensin complex (8); origin recognition complex (8); gamma-tubulin complex (11); inner kinetochore (13); outer kinetochore (14); Prp19 complex (11); radial spoke (6); radial spoke head (1); polkadots (1); polycystin complex (1); stereocilia ankle link complex (4); MAML1-RBP-Jkappa- ICN1 complex (3); zona pellucida receptor complex (5); collagen trimer (22); DNA replication factor C complex (5); transcription regulator complex (374); hemoglobin complex (7); proteasome regulatory particle (19); eukaryotic translation initiation factor 2 complex (3); eukaryotic translation initiation factor 3 complex (14); eukaryotic translation elongation factor 1 complex (3); nascent polypeptide-associated complex (3); troponin complex (7); microtubule associated complex (113); Arp2/3 protein complex (9); spectrin (4); cohesin complex (11); F-actin capping protein complex (5); proteasome activator complex (2); proteasome regulatory particle, base subcomplex (9); proteasome regulatory particle, lid subcomplex (10); prefoldin complex (7); myosin complex (56); translation release factor complex (1); proteasome core complex, beta-subunit complex (3); immunoglobulin complex (16); proteasome accessory complex (21); junctional membrane complex (10); intraciliary transport particle (21); intraciliary transport particle A (17); intraciliary transport particle B (14); nucleocytoplasmic transport complex (10); septin complex (12); SCAR complex (8); Ndc80 complex (3); Rad17 RFC-like complex (4); Mis6-Sim4 complex (1); haptoglobin-hemoglobin complex (7); filamentous actin (21); mismatch repair complex (8); piccolo histone acetyltransferase complex (2); protein-DNA complex (130); protein-lipid complex (14); DNA recombinase mediator complex (7); CAF-1 complex (3); TSC1-TSC2 complex (3); BBSome (7); Scrib-APC-beta-catenin complex (2); NOS2-CD74 complex (1)
